Organism: Gallus gallus
Source: Gene Ontology annotations
Aspect: biological process
Evidence codes: IEA electronic annotation

Genes annotated directly (1):
- ANKRD13A (ankyrin repeat domain 13A): involved in, IEA

GO term: negative regulation of protein localization to endosome
Any process that stops, prevents or reduces the frequency, rate or extent of protein localization to endosome.
Identifier: GO:1905667
Synonyms: down regulation of protein localisation in endosome; down regulation of protein localization in endosome; down regulation of protein localization to endosome; down-regulation of protein localisation in endosome; down-regulation of protein localization in endosome; down-regulation of protein localization to endosome
Parent terms: is a negative regulation of protein localization; is a regulation of protein localization to endosome
Regulates: negatively regulates protein localization to endosome
